Organism: Mus musculus
Source: miEAA, miRPathDB GO Biological process mature

microRNAs (2):
- mmu-miR-682
- mmu-miR-1960

microRNA set: positive regulation of ubiquitin-dependent protein catabolic process
